SATB2 (SATB homeobox 2)
Homo sapiens, ChEA3 tissue library, pancreas

Content: genes co-expressed with the factor in samples of this tissue

Co-expressed genes (300):
DDIAS MYBL1 TPX2 RACGAP1 B4GALNT1 SLC35F2 HOXC11 MELK CBL KIF4A CTPS1 PAF1 ARHGAP11A HOXC13 CIP2A VAX1 HMX3 PRIM2 KNL1 CGAS SUPT5H KIF23 CEP55 TBX1 HMX2
DDX43 ZNHIT6 PRC1 AKT2 FOXO1B CDCA5 SPAG5 ESX1 CENPI TIMM50 SLFN12 ANLN HOXC10 MED29 POLR1E HHIPL2 SPDL1 BUB1 MCM8 BUB1B HOXB7 PSMC4 ATP8B3 CTB-14A14.2 CENPO
WDR76 SAMD4B NCAPD3 FIGNL1 KCNQ5 NCAPG2 PABIR2 RP11-126O22.1 LRRC8C MICB PRAME HTR1B H3P4 ABCC1 MCOLN2 TMEM278 ARHGAP29 AVPR2 CYB5R2 NCAPH HJURP HOXC12 RUMY2 RP11-146E13.5 NEMP1
KCNJ5-AS1 ACP7 PTPN14 DLX2 RP11-686D22.3 SGO2 GINS1 CEND1 TRIM6 RGS20 HERC4 TYMS RRM2 KIF24 CKAP2L ARHGAP19 FBXO27 PRR35 KHSRPP1 CEP85 BIRC5 RBM24 RP11-126O22.2 BLM ZNF780B
KIF11 OOEP PAX2 RP11-126O22.9 CABYR FANCI PLEKHG2 E2F7 FBL ZWILCH ORC1 KPNB1 EIF3B LRFN1 DEPDC1 HASPIN ERCC6L FBXO17 TWNK RP11-126O22.11 ALYREF RP11-126O22.7 UBE2S RP11-125H8.1 GEN1
ZIC5 NUP98 CHEK1 CDCA8 RUMY1 CARD18 DNA2 HSF2BP NETO2 MGAT5B RUMY4 DSCC1 TIMELESS U2AF2 TMPO CDC7 OR2AG2 LA16C-60H5.7 STIL TOPBP1 CIT RFLNB UTP20 PLK1 RAD54L
PAK2 MERTK CENPA ADORA2B SMIM45 CIMAP1D RP1-302G2.5 NEU3 RP11-71B7.1 CKAP5 NAP1L4 SEPTIN10 RAD54B GAS2L3 ALKBH8 SH2D5 ZIC2 BARX1 CBX3 CDCA7L RP11-55J15.2 DRAP1 TRIP13 RP11-501C14.7 POLQ
PCYT1A WDR62 RP11-496I2.5 AURKA RAD18 ATF5 EIF3EP1 CD109 MRGBP RP11-126O22.8 SEC23IP IL31RA FAM81A MCM4 CCT6A MCM3 ERLIN1 NRIP3 KIF25 CRIM1 DSN1 NUP107 RPUSD4 GRHPR ECT2
RPL29P23 EIF4G1 GPIHBP1 GRK1 CENPH ELOVL2 SLC25A43 ESPL1 KIF2C NSUN2 POLA2 DNAJC9 SMC2 FLVCR2 KCTD5 KIF14 E2F3 RP11-564D11.3 KIFC1 PLK4 PITX3 ATAD2 HNRNPF NIPA1 ANAPC1
HSPA8 UTP14A POFUT1 MGME1 DNMT1 POGLUT3 EXO1 RP11-126O22.10 CKAP2 MCM2 EPB41L2 HELLS MRPS12 RRS1 MSH2 CSTF2 DTL SLC10A4 NOLC1 MRE11 CDC25A TCAM1P NCAPG ZNF695 E2F1
RP11-126O22.6 MCM10 PCOLCE2 GATA2 ASCC1 E2F8 TSR1 ZWINT SHCBP1 EIF3K ETV5 ZNF215 TTK RRM1 KCTD1 CENPF RP11-126O22.3 ZNF239 ZNF878 CTD-2561J22.3 DPY19L2P1 SNX18P7 ASXL1 CEP20 CCNE1
STIP1 GTSE1 AFAP1 RPS16 SGO1 DPY19L1 CDK1 UBASH3B SBK3 TNNT1 ATIC RP11-561N12.5 AC013461.1 RP11-686D22.7 G6PD TOX2 LIN9 TICRR CCT5 KIF18A CHORDC1 TRIM59 RPA1 FKBP1A SMC4
